# 1-alkylglycerophosphocholine O-acetyltransferase activity

Organism: Macaca mulatta
Source: Gene Ontology annotations
Aspect: molecular function
Evidence codes: IEA electronic annotation

Catalysis of the reaction: 1-alkyl-sn-glycero-3-phosphocholine + acetyl-CoA = 1-alkyl-2-acetyl-sn-glycero-3-phosphocholine + CoA.

Genes annotated directly (3):
- LPCAT1 (lysophosphatidylcholine acyltransferase 1): enables, IEA
- LPCAT2 (lysophosphatidylcholine acyltransferase 2): enables, IEA
- LPCAT4 (lysophosphatidylcholine acyltransferase 4): enables, IEA

Identifier: GO:0047192
Parent terms: is a O-acetyltransferase activity
